Organism: Caenorhabditis elegans
Source: WormEnrichr library GO Molecular Function GeneRIF
Set type: genes linked to the term through PubMed papers that mention both

Genes (10):
hsp-16.1, slo-2, apl-1, mcu-1, ttm-1, glb-33, crh-1, egl-19, shn-1, hmg-1.2

Gene list: metal ion binding (GO:0046872)
